Organism: Rattus norvegicus
Source: Alliance of Genome Resources disease annotations
Evidence codes: IEA electronic annotation

Associated genes (1):
- Spi1 (Spi-1 proto-oncogene): implicated via orthology, IEA based on SPI1 (Hsa)

Disease: agammaglobulinemia 10
An agammaglobulinemia that is characterized by early-childhood onset of recurrent viral and bacterial infections affecting various organ systems, particularly the sinopulmonary system, and that has material basis in heterozygous mutation in the SPI1 gene on chromosome 11p11.
Identifier: DOID:0081142
Synonyms: agammaglobulinemia 10, autosomal dominant; agammaglobulinemia, autosomal dominant, due to SPI1 defect; AGM10
Parent terms: is a autosomal dominant disease; is a agammaglobulinemia
